Gene set: deteriorate
Species: Homo sapiens
Database: Harmonizome dataset GeneRIF Biological Term Annotations
Set type: biological term
Association: gene-biological term associations from literature-supported statements describing functions of genes
Measurement: association by literature curation

Genes (7):
- VEGFA (vascular endothelial growth factor A)
- H4C16 (H4 histone 16)
- TGFB1 (transforming growth factor beta 1)
- UTS2R (urotensin 2 receptor)
- PPARGC1A (PPARG coactivator 1 alpha)
- AZF1
- CYP2D6 (cytochrome P450 family 2 subfamily D member 6 (gene/pseudogene))
